Set: pigment granule
Species: Homo sapiens
Database: Harmonizome dataset GO Cellular Component Annotations 2015
Description: A small, subcellular membrane-bounded vesicle containing pigment and/or pigment precursor molecules. Pigment granule biogenesis is poorly understood, as pigment granules are derived from multiple sources including the endoplasmic reticulum, coated vesicles, lysosomes, and endosomes. (Gene Ontology, GO_0048770)
Link: http://amigo.geneontology.org/amigo/term/GO:0048770
Set type: cellular component

Genes (98):
- AHCY (adenosylhomocysteinase)
- ANKRD27 (ankyrin repeat domain 27)
- ANXA11 (annexin A11)
- ANXA2 (annexin A2)
- ANXA6 (annexin A6)
- ATP1A1 (ATPase Na+/K+ transporting subunit alpha 1)
- ATP1B3 (ATPase Na+/K+ transporting subunit beta 3)
- ATP6V0A1 (ATPase H+ transporting V0 subunit a1)
- ATP6V1B2 (ATPase H+ transporting V1 subunit B2)
- ATP6V1G2 (ATPase H+ transporting V1 subunit G2)
- BSG (basigin (Ok blood group))
- CALU (calumenin)
- CANX (calnexin)
- CAPG (capping actin protein, gelsolin like)
- CCT4 (chaperonin containing TCP1 subunit 4)
- CD63 (CD63 molecule)
- CLTC (clathrin heavy chain)
- CNP (2',3'-cyclic nucleotide 3' phosphodiesterase)
- CTNS (cystinosin, lysosomal cystine transporter)
- CTSB (cathepsin B)
- CTSD (cathepsin D)
- DCT (dopachrome tautomerase)
- DNAJC5 (DnaJ heat shock protein family (Hsp40) member C5)
- ERP29 (endoplasmic reticulum protein 29)
- FASN (fatty acid synthase)
- FLOT1 (flotillin 1)
- GANAB (glucosidase II alpha subunit)
- GCHFR (GTP cyclohydrolase I feedback regulator)
- GGH (gamma-glutamyl hydrolase)
- GNA13 (G protein subunit alpha 13)
- GPNMB (glycoprotein nmb)
- GPR143 (G protein-coupled receptor 143)
- HPS4 (HPS4 biogenesis of lysosomal organelles complex 3 subunit 2)
- HSP90AA1 (heat shock protein 90 alpha family class A member 1)
- HSP90AB1 (heat shock protein 90 alpha family class B member 1)
- HSP90B1 (heat shock protein 90 beta family member 1)
- HSPA5 (heat shock protein family A (Hsp70) member 5)
- HSPA8 (heat shock protein family A (Hsp70) member 8)
- ITGB1 (integrin subunit beta 1)
- ITGB3 (integrin subunit beta 3)
- LAMP1 (lysosome associated membrane protein 1)
- MLANA (melan-A)
- MMP14 (matrix metallopeptidase 14)
- MREG (melanoregulin)
- MYH11 (myosin heavy chain 11)
- MYO5A (myosin VA)
- MYO7A (myosin VIIA)
- MYRIP (myosin VIIA and Rab interacting protein)
- NAP1L1 (nucleosome assembly protein 1 like 1)
- NCSTN (nicastrin)
- P4HB (prolyl 4-hydroxylase subunit beta)
- PDCD6IP (programmed cell death 6 interacting protein)
- PDIA3 (protein disulfide isomerase family A member 3)
- PDIA4 (protein disulfide isomerase family A member 4)
- PDIA6 (protein disulfide isomerase family A member 6)
- PMEL (premelanosome protein)
- PPIB (peptidylprolyl isomerase B)
- PRDX1 (peroxiredoxin 1)
- RAB17 (RAB17, member RAS oncogene family)
- RAB1A (RAB1A, member RAS oncogene family)
- RAB27A (RAB27A, member RAS oncogene family)
- RAB27B (RAB27B, member RAS oncogene family)
- RAB29 (RAB29, member RAS oncogene family)
- RAB2A (RAB2A, member RAS oncogene family)
- RAB32 (RAB32, member RAS oncogene family)
- RAB35 (RAB35, member RAS oncogene family)
- RAB38 (RAB38, member RAS oncogene family)
- RAB5A (RAB5A, member RAS oncogene family)
- RAB5B (RAB5B, member RAS oncogene family)
- RAB5C (RAB5C, member RAS oncogene family)
- RAB7A (RAB7A, member RAS oncogene family)
- RAC1 (Rac family small GTPase 1)
- RAN (RAN, member RAS oncogene family)
- RPN1 (ribophorin I)
- SDCBP (syndecan binding protein)
- SEC22B (SEC22 homolog B, vesicle trafficking protein)
- SERPINF1 (serpin family F member 1)
- SLC1A4 (solute carrier family 1 member 4)
- SLC1A5 (solute carrier family 1 member 5)
- SLC24A5 (solute carrier family 24 member 5)
- SLC2A1 (solute carrier family 2 member 1)
- SLC3A2 (solute carrier family 3 member 2)
- SND1 (staphylococcal nuclease and tudor domain containing 1)
- STOM (stomatin)
- SYNGR1 (synaptogyrin 1)
- SYPL1 (synaptophysin like 1)
- SYTL1 (synaptotagmin like 1)
- SYTL2 (synaptotagmin like 2)
- TFRC (transferrin receptor)
- TMED10 (transmembrane p24 trafficking protein 10)
- TMEM33 (transmembrane protein 33)
- TPP1 (tripeptidyl peptidase 1)
- TRPV2 (transient receptor potential cation channel subfamily V member 2)
- TYR (tyrosinase)
- TYRP1 (tyrosinase related protein 1)
- YWHAB (tyrosine 3-monooxygenase/tryptophan 5-monooxygenase activation protein beta)
- YWHAE (tyrosine 3-monooxygenase/tryptophan 5-monooxygenase activation protein epsilon)
- YWHAZ (tyrosine 3-monooxygenase/tryptophan 5-monooxygenase activation protein zeta)
